DZIP1L (Homo sapiens): relations recorded in curated interaction databases

DZIP1L interacts with AMOTL2 (IntAct/BioGRID) [PMID 32296183]; APP (BioGRID) [PMID 21244100, 21832049]; CBY1 (IntAct/BioGRID) [PMID 32296183, 33961781]; CBY2 (IntAct/BioGRID) [PMID 25416956, 27107012, 32296183]; CD6 (BioGRID) [PMID 33961781]; CDK7 (BioGRID) [PMID 36042349]; CEP76 (IntAct/BioGRID) [PMID 25416956, 29892012, 31515488]; DAZ1 (BioGRID) [PMID 12511597]; HNRNPH1 (BioGRID) [PMID 26760575]; LRRN4 (IntAct/BioGRID) [PMID 32296183]; PAX6 (BioGRID) [PMID 12324464]; PNMA5 (IntAct/BioGRID) [PMID 32296183]; PRKD2 (BioGRID) [PMID 30652415]; PRPF40A (IntAct/BioGRID) [PMID 32296183]; RHOA (BioGRID) [PMID 9535835]; TEPSIN (IntAct/BioGRID) [PMID 32296183]; TRIM37 (IntAct/BioGRID) [PMID 32296183]; VIRMA (BioGRID) [PMID 29507755]; YWHAG (IntAct/BioGRID) [PMID 28514442, 33961781].